Organism: Homo sapiens
Source: Harmonizome dataset GAD Gene-Disease Associations
Set type: disease
Association: gene-disease associations curated from genetic association studies
Measurement: genetic association by data aggregation from genome-wide association and other genetic association studies

Genes (7):
MMP1, MMP12, MMP13, MMP2, MMP3, MMP9, VKORC1

Gene set: carcinoma, hepatocellular; hepatitis b; liver carcinoma; liver neoplasms
disease cluster belonging to disease group cancer (Genetic Association Database)
